Organism: Homo sapiens
Source: Harmonizome dataset Rummagene Transcription Factor Associations 2026
Set type: transcription factor
Association: gene-transcription factor associations from automated text-mining of biomedical literature
Measurement: association by text-mining

Genes (23):
OCRL PLEKHO1 CNTNAP3 MEI1 APBA1 FAM117A MARK1 CHRNB1 TMEM220 ANOS1 DUOX1 CTRL UBE2V1 WNT10B SLC41A3 PCNX4 ZFP28 KLB ZCCHC10 BCORL1 CLDN19 DRGX MAP3K7CL

Set: PMC7616986-EMS181817-supplement-Supplemenatry_tables.pdf-239-SALL4_SALL4
Study: PMC7616986
